# Adenylyl cyclase class-3/4/guanylyl cyclase, conserved site

Organism: Homo sapiens
Source: Harmonizome dataset InterPro Predicted Protein Domain Annotations
Set type: protein domain
Association: protein-protein domain associations by sequence similarity to domain signatures
Measurement: association by computational motif search

Genes (17):
- ADCY9 (adenylate cyclase 9)
- GUCY2F (guanylate cyclase 2F, retinal)
- NPR1 (natriuretic peptide receptor 1)
- ADCY8 (adenylate cyclase 8)
- ADCY6 (adenylate cyclase 6)
- GUCY1A1 (guanylate cyclase 1 soluble subunit alpha 1)
- ADCY5 (adenylate cyclase 5)
- GUCY2D (guanylate cyclase 2D, retinal)
- GUCY2C (guanylate cyclase 2C)
- ADCY3 (adenylate cyclase 3)
- ADCY7 (adenylate cyclase 7)
- GUCY1B1 (guanylate cyclase 1 soluble subunit beta 1)
- ADCY1 (adenylate cyclase 1)
- ADCY2 (adenylate cyclase 2)
- NPR2 (natriuretic peptide receptor 2)
- ADCY4 (adenylate cyclase 4)
- GUCY1A2 (guanylate cyclase 1 soluble subunit alpha 2)

Link: https://www.ebi.ac.uk/interpro/entry/IPR018297
